Organism: Homo sapiens
Source: Rat Genome Database disease ontology annotations
Evidence codes: IAGP association of genotype and phenotype

Genes annotated directly (2):
- GLUL (glutamate-ammonia ligase): IAGP from ClinVar; IAGP from OMIM; IAGP from ClinVar PMID:25741868
- ASPM (assembly factor for spindle microtubules): IAGP from ClinVar PMID:19028728

Disease: developmental and epileptic encephalopathy 116
A developmental and epileptic encephalopathy characterized by severe developmental delay, seizures, and white matter abnormalities but normal plasma and cerebrospinal fluid biochemistry that has material basis in heterozygous mutation in the GLUL gene on chromosome 1q25.3.
Identifier: DOID:0070545
Synonyms: DEE116; GLUTAMINE SYNTHETASE STABILIZATION DISORDER
Parent terms: is a autosomal dominant disease; is a developmental and epileptic encephalopathy; is a amino acid metabolic disorder
